RPL17 (Homo sapiens): relations recorded in MSigDB transcription factor motif sets

RPL17 has its expression controlled by ELF1; PITX2; RFX1; SPI1.